Gene group: Tgf-beta type i receptors (TGF-RI)
Species: Drosophila melanogaster
Database: FlyBase gene groups
Identifier: FBgg0001096
Parent terms: subgroup of Tgf-beta receptor family (TGF-R)

Members (3):
- babo (baboon)
- sax (saxophone)
- tkv (thickveins)
